Organism: Homo sapiens
Source: DisGeNET, curated associations
Class: Disease or Syndrome

Associated genes (16):
- ACTB (actin beta): score 0.31; GENOMICS_ENGLAND; 1 papers
- FYB1 (FYN binding protein 1): score 0.31; GENOMICS_ENGLAND; 1 papers
- TPM4 (tropomyosin 4): score 0.31; GENOMICS_ENGLAND; 1 papers
- CDC42 (cell division cycle 42): score 0.30; GENOMICS_ENGLAND; 1 papers
- KDSR (3-ketodihydrosphingosine reductase): score 0.30; GENOMICS_ENGLAND; 1 papers
- PLA2G4A (phospholipase A2 group IVA): score 0.30; CTD; 1 papers
- SRC (SRC proto-oncogene, non-receptor tyrosine kinase): score 0.30; GENOMICS_ENGLAND; 1 papers
- TBXA2R (thromboxane A2 receptor): score 0.30; CTD; 2 papers
- AP3D1 (adaptor related protein complex 3 subunit delta 1): score 0.30; GENOMICS_ENGLAND; 1 papers
- ARPC1B (actin related protein 2/3 complex subunit 1B): score 0.30; GENOMICS_ENGLAND; 1 papers
- ABCG5 (ATP binding cassette subfamily G member 5): score 0.30; GENOMICS_ENGLAND; 1 papers
- ABCG8 (ATP binding cassette subfamily G member 8): score 0.30; GENOMICS_ENGLAND; 1 papers
- MPIG6B (megakaryocyte and platelet inhibitory receptor G6b): score 0.30; GENOMICS_ENGLAND; 1 papers
- FERMT3 (FERM domain containing kindlin 3): score 0.30; CTD; 1 papers
- SLFN14 (schlafen family member 14): score 0.30; GENOMICS_ENGLAND; 1 papers
- RNU4ATAC (RNA, U4atac small nuclear): score 0.30; GENOMICS_ENGLAND; 1 papers

Disease: Blood Platelet Disorders
UMLS: C0005818
